Organism: Mus musculus
Source: miEAA, miRPathDB GO Biological process mature

microRNAs (2):
mmu-miR-682, mmu-miR-1960

microRNA set: positive regulation of proteasomal ubiquitin-dependent protein catabolic process
